Organism: Mus musculus
Source: RegNetwork

Targets (3):
Rnf14, Cers2, Nr4a3

Regulator: Mtf1 (metal response element binding transcription factor 1)
